Organism: Homo sapiens
Source: Enrichr library Enrichr Users Contributed Lists 2020
Set type: gene lists contributed by users
Resource: https://maayanlab.cloud/Enrichr

Genes (732):
A2M, ABCA1, ABCG1, ABL1, ADA, ADORA2A, AICDA, AIRE, AKT3, ALCAM, AMBP, ANGPT1, ANGPT2, ANP32B, ANXA1, APOE, APP, ARG1, ARG2, ATF1, ATF2, ATG10, ATG12, ATG16L1, ATG5,
ATG7, ATM, AXL, BATF, BAX, BCL10, BCL2, BCL2L1, BCL6, BID, BIRC5, BLK, BLNK, BMI1, BST1, BST2, BTK, BTLA, C1QA, C1QB, C1QBP, C2, C3, C3AR1, C4A,
C4B, C4B_2, C5AR1, C6, C7, C8A, C8B, C8G, C9, CAMP, CARD11, CARD9, CASP1, CASP3, CASP8, CCL1, CCL11, CCL13, CCL17, CCL18, CCL19, CCL2, CCL20, CCL22, CCL24,
CCL25, CCL26, CCL28, CCL3, CCL3L1, CCL3L3, CCL4, CCL4L1, CCL4L2, CCL5, CCL7, CCL8, CCND3, CCR1, CCR2, CCR3, CCR4, CCR5, CCR6, CCR7, CCR8, CCR9, CCRL2, CD14, CD160,
CD163, CD164, CD180, CD19, CD2, CD200, CD200R1, CD200R1L, CD207, CD22, CD244, CD247, CD27, CD274, CD276, CD28, CD33, CD34, CD36, CD37, CD38, CD3D, CD3E, CD3G, CD4,
CD40, CD40LG, CD44, CD46, CD47, CD48, CD5, CD53, CD55, CD6, CD63, CD68, CD69, CD7, CD70, CD74, CD79A, CD79B, CD80, CD81, CD83, CD84, CD86, CD8A, CD9,
CD96, CD99, CDH1, CDH5, CDK1, CDKN1A, CEACAM1, CEACAM5, CEACAM6, CEACAM7, CEBPB, CFB, CFD, CFH, CFI, CFP, CHIT1, CHUK, CIITA, CKLF, CLEC5A, CLEC7A, CLU, CMA1, CMKLR1,
CMPK2, COL1A1, COL3A1, COL4A1, COLEC12, COMMD3-BMI1, CR2, CREB1, CREB5, CREBBP, CRP, CSF1, CSF1R, CSF2, CSF2RB, CSF3, CSF3R, CSPG4, CTLA4, CTSG, CTSH, CTSL, CTSS, CTSV, CTSW,
CX3CL1, CX3CR1, CXCL1, CXCL10, CXCL11, CXCL12, CXCL13, CXCL14, CXCL16, CXCL2, CXCL3, CXCL5, CXCL6, CXCL9, CXCR1, CXCR2, CXCR3, CXCR4, CXCR5, CXCR6, CYBB, CYFIP2, CYLD, DDX60, DEFB1,
DLL4, DMBT1, DOCK9, DPP4, DUSP4, DUSP6, EBI3, ECSIT, EGFR, EGR1, EGR2, EGR3, ELANE, ELK1, ENG, ENTPD1, EOMES, EP300, EPCAM, EPSTI1, ERBB2, ETS1, EWSR1, F12, F13A1,
F2RL1, FADD, FAP, FAS, FCER1A, FCER1G, FCGR2A, FCGR2B, FCGR2C, FEZ1, FLT3, FN1, FOS, FOXJ1, FOXP3, FUT7, FYN, GATA3, GBP5, GFI1, GLYCAM1, GPR183, GTF3C1, GZMA, GZMB,
GZMH, GZMK, GZMM, HAMP, HAVCR2, HCK, HCST, HERC6, HIF1A, HMGB1, HRAS, HSD11B1, HSPB2, ICAM1, ICAM2, ICAM4, ICOS, IDO1, IFI27, IFI27L1, IFI27L2, IFI35, IFI44, IFI44L, IFIH1,
IFIT1, IFIT1B, IFIT2, IFIT3, IFITM1, IFITM2, IFITM3, IFNA1, IFNA10, IFNA13, IFNA14, IFNA16, IFNA17, IFNA2, IFNA21, IFNA4, IFNA5, IFNA6, IFNA7, IFNA8, IFNAR1, IFNAR2, IFNB1, IFNG, IFNGR1,
IFNL1, IFNL2, IFNL3, IGF1R, IGF2R, IGLL1, IGLL5, IKBKB, IKBKE, IKBKG, IKZF1, IKZF2, IL10, IL10RA, IL11, IL12A, IL12B, IL12RB1, IL12RB2, IL13, IL13RA1, IL13RA2, IL15, IL15RA, IL16,
IL17A, IL17B, IL17F, IL17RA, IL17RB, IL18, IL18R1, IL18RAP, IL19, IL1A, IL1B, IL1R1, IL1R2, IL1RAP, IL1RAPL2, IL1RN, IL2, IL21, IL21R, IL22, IL22RA1, IL22RA2, IL23A, IL23R, IL24,
IL25, IL27, IL2RA, IL2RB, IL2RG, IL3, IL33R, IL34, IL36R, IL3RA, IL4, IL5, IL5RA, IL6, IL6ST, IL7, IL7R, IL9, ILF3, INPP5D, IRAK1, IRAK2, IRAK3, IRAK4, IRF1,
IRF2, IRF3, IRF4, IRF5, IRF7, IRF8, ISG15, ISG20, ITCH, ITGA1, ITGA2, ITGA2B, ITGA4, ITGA5, ITGA6, ITGAE, ITGAL, ITGAM, ITGAX, ITGB1, ITGB2, ITGB3, ITGB4, ITK, JAK1,
JAK2, JAK3, JAM3, JUN, KDR, KIT, KLRB1, KLRC1, KLRC2, KLRC4, KLRC4-KLRK1, KLRD1, KLRG1, KLRK1, LAG3, LAMP1, LAMP2, LAMP3, LBP, LCK, LCN2, LCP1, LGALS3, LIF, LILRA5,
LITAF, LRP1, LRRN3, LTA, LTB, LTBR, LTF, LTK, LY86, LY9, LY96, LYN, LYVE1, MAF, MAP2K1, MAP2K2, MAP2K4, MAP3K1, MAP3K5, MAP3K7, MAP4K2, MAPK1, MAPK11, MAPK14, MAPK3,
MAPK8, MAPKAPK2, MARCO, MASP1, MASP2, MAVS, MBL2, MCAM, MEF2C, MEFV, MERTK, MFGE8, MIF, MME, MMP9, MNX1, MPO, MPPED1, MR1, MRC1, MS4A1, MS4A2, MSLN, MSR1, MST1R,
MUC1, MX1, MX2, MYD88, NCAM1, NCF4, NCR1, NEFL, NFATC1, NFATC2, NFATC3, NFATC4, NFKB1, NFKB2, NFKBIA, NLRC5, NLRP3, NOD1, NOD2, NOS2, NOTCH1, NRP1, NT5E, NUP107, OAS2,
OAS3, OSM, PAX5, PDCD1, PDCD1LG2, PDGFC, PDGFRB, PECAM1, PIK3CD, PIK3CG, PIN1, PLA2G1B, PLA2G6, PLAU, PLAUR, PMCH, PMCHL1, PMCHL2, PML, PNMA1, POU2AF1, POU2F2, PPARG, PPBP, PRDM1,
PRF1, PRG2, PRKCD, PRKCE, PSEN1, PSEN2, PSG1, PSG3, PSG4, PSG6, PSG7, PSG8, PSG9, PSMA2, PSMB10, PSMB7, PSMB8, PSMB9, PSMD7, PTGDR2, PTGS2, PTPRC, PVR, PYCARD, RAG1,
REL, RELA, RELB, REPS1, RIPK2, RORA, RORC, RPS6, RRAD, RSAD2, RUNX1, RUNX3, S100A8, S100B, SAA1, SAA2, SBNO2, SELE, SELL, SELPLG, SERPINB2, SERPING1, SH2B2, SH2D1A, SIGIRR,
SIGLEC1, SIGLEC24P, SIGLEC6, SIGLECL1, SLAMF1, SLAMF6, SLAMF7, SLC11A1, SLC7A11, SMAD2, SMAD3, SMAD4, SMN1, SMN2, SMPD3, SNAI1, SOCS1, SOCS3, SPINK5, SPN, SPP1, ST6GAL1, STAT1, STAT2, STAT3,
STAT4, STAT5B, STAT6, SYK, SYT17, TAB1, TAL1, TANK, TAP1, TAP2, TAPBP, TBK1, TBX21, TCF7, TDO2, TEK, TFE3, TFEB, TFRC, TGFB1, TGFB2, TGFB3, TGFBR1, TGFBR2, THBD,
THBS1, THY1, TICAM1, TICAM2, TIE1, TIGIT, TIMD4, TIRAP, TLR1, TLR2, TLR3, TLR4, TLR5, TLR6, TLR7, TLR8, TLR9, TMED1, TNF, TNFAIP3, TNFRSF10A, TNFRSF10B, TNFRSF10C, TNFRSF10D, TNFRSF11A,
TNFRSF11B, TNFRSF12A, TNFRSF13B, TNFRSF13C, TNFRSF14, TNFRSF17, TNFRSF18, TNFRSF1A, TNFRSF1B, TNFRSF4, TNFRSF8, TNFRSF9, TNFSF10, TNFSF11, TNFSF12, TNFSF12-TNFSF13, TNFSF13, TNFSF13B, TNFSF14, TNFSF15, TNFSF18, TNFSF4, TNFSF8, TOLLIP, TPSAB1,
TPSB2, TRAF2, TRAF3, TRAF6, TREM1, TREM2, TWIST1, TXK, TXNIP, TYK2, UBC, ULBP1, ULBP2, ULBP3, USP18, USP41P, USP9Y, VCAM1, VEGFA, VEGFC, VHL, VIM, VWF, XAF1, XBP1,
XCL1, XCL2, XCR1, YTHDF2, YY1, ZAP70, ZBP1

Gene set: Fold Change
